# cataract 34 multiple types

Organism: Mus musculus
Source: Alliance of Genome Resources disease annotations
Evidence codes: IEA electronic annotation

A cataract that has material basis in variation in the region 1p34.3-p32.2.

Associated genes (1):
- Foxe3 (forkhead box E3): implicated via orthology, IEA based on FOXE3 (Hsa)

Identifier: DOID:0110230
Synonyms: autosomal recessive congenital cataract 3; cataract 34 multiple types with or without microcornea; CATC3; CTRCT34
Parent terms: is a cataract
